Organism: Homo sapiens
Source: Probes & Drugs

Targets (5):
- FTL (ferritin light chain): biochemical pActivity 4.5
- KMT2A (lysine methyltransferase 2A): biochemical pActivity 4.4
- LMNA (lamin A/C): biochemical pActivity 7.5
- MEN1 (menin 1): biochemical pActivity 4.4
- RECQL (RecQ like helicase): biochemical pActivity 4.4

Compound: PD226808
